Hedgehog 'off' state
Homo sapiens, Harmonizome dataset Reactome Pathways 2024

Link: https://reactome.org/PathwayBrowser/#/R-HSA-5610787
Set type: pathway
Association: protein-pathway associations from curated pathways
Measurement: association by literature curation

Genes (99):
ADCY1, ADCY10, ADCY2, ADCY3, ADCY4, ADCY5, ADCY6, ADCY7, ADCY8, ADCY9, ADRM1, BTRC, CSNK1A1, CUL1, DYNC2H1, FUZ, GLI1, GLI2, GLI3, GNAS, GPR161, GSK3B, IFT122, IFT140, IFT172,
IFT52, IFT57, IFT88, INTU, ITCH, KIF3A, KIF7, MKS1, NUMB, OFD1, PRKACA, PRKACB, PRKACG, PRKAR1A, PRKAR1B, PRKAR2A, PRKAR2B, PSMA1, PSMA2, PSMA3, PSMA4, PSMA5, PSMA6, PSMA7, PSMB1,
PSMB2, PSMB3, PSMB4, PSMB5, PSMB6, PSMB7, PSMC1, PSMC2, PSMC3, PSMC4, PSMC5, PSMC6, PSMD1, PSMD11, PSMD12, PSMD13, PSMD14, PSMD2, PSMD3, PSMD6, PSMD7, PSMD8, PTCH1, RBX1, RPGRIP1L,
RPS27A, SEM1, SKP1, SMO, SUFU, TTC21B, TUBA1A, TUBA1B, TUBA1C, TUBA3C, TUBA4A, TUBB1, TUBB2A, TUBB2B, TUBB3, TUBB4A, TUBB4B, TUBB6, TULP3, UBA52, UBB, UBC, WDR19, WDR35
